MUC13 (Homo sapiens): relations recorded in curated interaction databases

MUC13 interacts with AK7 (IntAct/BioGRID) [PMID 26496610]; CDC42 (BioGRID) [PMID 31871319]; CFTR (IntAct/BioGRID) [PMID 17110338]; CLCN2 (IntAct/BioGRID) [PMID 26496610]; GALNT14 (BioGRID) [PMID 12507512]; GJB2 (IntAct/BioGRID) [PMID 26496610]; HDAC6 (BioGRID) [PMID 35676659]; IKBKG (IntAct/BioGRID) [PMID 26496610]; KIF14 (BioGRID) [PMID 31586073]; KIFAP3 (IntAct/BioGRID) [PMID 26496610]; MOB2 (BioGRID) [PMID 37536630]; MYH9 (IntAct/BioGRID) [PMID 26496610]; PCK2 (IntAct/BioGRID) [PMID 26496610]; PHLPP1 (BioGRID) [PMID 33397691]; RAB5C (IntAct/BioGRID) [PMID 26496610]; RAB7A (IntAct/BioGRID) [PMID 26496610]; RAC1 (BioGRID) [PMID 31871319]; RAC2 (BioGRID) [PMID 31871319]; RAC3 (BioGRID) [PMID 31871319]; RHOA (BioGRID) [PMID 31871319]; RHOB (BioGRID) [PMID 31871319]; RHOC (BioGRID) [PMID 31871319]; RHOD (BioGRID) [PMID 31871319]; RHOF (BioGRID) [PMID 31871319]; RHOG (BioGRID) [PMID 31871319].
MUC13 interacts with RHOH (BioGRID) [PMID 31871319]; RHOJ (BioGRID) [PMID 31871319]; RHOQ (BioGRID) [PMID 31871319]; RHOU (BioGRID) [PMID 31871319]; RHOV (BioGRID) [PMID 31871319]; RND1 (BioGRID) [PMID 31871319]; RND2 (BioGRID) [PMID 31871319]; RND3 (BioGRID) [PMID 31871319]; TRIM25 (BioGRID) [PMID 29117863]; VAMP5 (IntAct/BioGRID) [PMID 30833792]; ZDHHC5 (IntAct) [PMID 31402609].